Organism: Rattus norvegicus
Source: Gene Ontology annotations
Aspect: biological process
Evidence codes: IEA electronic annotation; IEP expression pattern; ISO sequence orthology; ISS sequence or structural similarity

Genes annotated directly (9):
- Bmp4 (bone morphogenetic protein 4): involved in, ISS; ISO
- Bmp5 (bone morphogenetic protein 5): involved in, ISO
- Bmp6 (bone morphogenetic protein 6): involved in, IEA; ISO
- Cdh2 (cadherin 2): involved in, ISS; ISO
- Cdk6 (cyclin-dependent kinase 6): involved in, IEA; ISO
- Dll1 (delta like canonical Notch ligand 1): involved in, ISS; ISO
- Mir541 (microRNA 541): acts upstream of or within, ISO | involved in, IEA
- Nkx6-1 (NK6 homeobox 1): involved in, IEP PMID:9603781
- Pdpk1 (3-phosphoinositide dependent protein kinase-1): involved in, ISO

Genes annotated directly: acts upstream of or within, ISO (9):
- Insm1 (INSM transcriptional repressor 1)
- Mir214 (microRNA 214)
- Mir375 (microRNA 375)
- Mir503 (microRNA 503)
- Mir503-2 (microRNA mir-503-2)
- Nkx2-2 (NK2 homeobox 2)
- Sidt2 (SID1 transmembrane family, member 2)
- Smo (smoothened, frizzled class receptor)
- Wnt5a (Wnt family member 5A)

Further genes annotated to more specific terms (1):
Rfx3

GO term: type B pancreatic cell development
The process whose specific outcome is the progression of a type B pancreatic cell over time, from its formation to the mature structure. A type B pancreatic cell is a cell located towards center of the islets of Langerhans that secretes insulin.
Identifier: GO:0003323
Synonyms: pancreatic B cell development; pancreatic beta cell development
Parent terms: is a epithelial cell development; part of type B pancreatic cell differentiation
Child terms with annotated genes: type B pancreatic cell maturation (1)
